STK38 (serine/threonine kinase 38)
Homo sapiens, PTMsigDB

Category: kinase substrate sites from in vitro kinase-to-phosphosite screens

Substrates and sites (13):
- HSPB1 (heat shock protein family B (small) member 1): S83
- YAP1 (Yes1 associated transcriptional regulator): S109; T110
- ZNF593 (zinc finger protein 593): S98
- PEBP1 (phosphatidylethanolamine binding protein 1): S54
- HNRNPUL1 (heterogeneous nuclear ribonucleoprotein U like 1): S398
- PPP1R12A (protein phosphatase 1 regulatory subunit 12A): T641
- NUP50 (nucleoporin 50): S52
- SRPRB (SRP receptor subunit beta): S257
- NUFIP2 (nuclear FMR1 interacting protein 2): S655
- EEF1D (eukaryotic translation elongation factor 1 delta): S74
- LASP1 (LIM and SH3 protein 1): S61
- DCTN2 (dynactin subunit 2): S83
- PI4K2A (phosphatidylinositol 4-kinase type 2 alpha): S462
